response to growth hormone (GO:0060416)
Rattus norvegicus, miEAA, GO Annotations indirect mature

microRNAs (3):
rno-miR-1-3p rno-miR-206-3p rno-miR-320-3p
